Gene set: cell-cell junction organization
Species: Homo sapiens
Database: Harmonizome dataset GO Biological Process Annotations 2015
Description: A process that is carried out at the cellular level which results in the assembly, arrangement of constituent parts, or disassembly of a cell-cell junction. A cell-cell junction is a specialized region of connection between two cells. (Gene Ontology, GO_0045216)
Link: http://amigo.geneontology.org/amigo/term/GO:0045216
Set type: biological process

Genes (166):
CDC42, PATJ, F11R, CLDN9, LIMS2, TRIP6, CTNND1, WNT11, NECTIN3, SNAI2, CDH3, KIFC3, CADM3, WHAMM, CAMSAP3, MYADM, CLDN12, CLDN15, CDH11, FLCN, SRF, RHOA, SMAD3, VCL, TJP1,
PIP5K1C, NECTIN2, PXN, ACTG1, MPZ, CLDN1, XIRP2, CLDN20, CADM2, CNTNAP1, ZNF703, CD9, RAC1, DSG2, ACTN3, CDH15, CCM2, NLGN2, SRC, TGFB1, ARL2, PALS1, MICALL2, PVR, BCL2,
CSK, CDH17, RHOD, RCC2, ARHGAP6, NF2, RHOC, CDH2, HEG1, GJB2, GJB1, NLGN4X, LAMA5, PLEKHA7, GJA5, TBCD, GRHL2, ITGB1, GNPAT, CTNNA1, DLG1, CXADR, CDH18, AFDN, PARD6B,
PKP4, ACTN1, NECTIN4, DSP, CLDN19, CLDN14, CLDN6, AJUBA, LIM2, PTPRO, ACTN2, THY1, RAB13, TRPV4, MTDH, PARD6G, GJC1, PARD6A, DLG5, PTK2B, TLN1, PKN2, NUMBL, CRB3, CDH12,
PERP, CDH24, TGFB3, TAOK2, TGFB2, CDH6, PARD3, ACTB, NECTIN1, RAMP2, CDH9, TLN2, GJA1, CADM1, PRKCA, LIMS1, ANK2, HDAC7, UGT8, PIP5K1A, FRMPD2, APC, CDH13, MARVELD3, PDPK1,
JUP, CLDN17, RAB8B, GJA4, CDH5, PRKCI, MPP7, CDH10, MTSS1, CSF1R, SMAD7, CGN, NFASC, CLDN18, SORBS1, FERMT2, ARHGEF7, SHROOM2, EPB41L3, PKP2, CTTN, PKP3, FBF1, PTPRK, MARVELD2,
CDH1, STRN, ACTN4, ECT2, CDH4, TESK2, CDH7, CTNNB1, GJD3, CLDN22, NUMB, CDH8, OCLN, DSG1, DLC1, CLDN23
